DNA-directed DNA polymerase activity
Danio rerio, Gene Ontology annotations

Catalysis of the reaction: deoxynucleoside triphosphate + DNA(n) = diphosphate + DNA(n+1); DNA-template-directed extension of the 3'-end of a DNA strand by one nucleotide at a time.

Identifier: GO:0003887
Parent terms: is a DNA polymerase activity
Aspect: molecular function
Evidence codes: IBA biological aspect of ancestor; IDA direct assay; IEA electronic annotation; ISS sequence or structural similarity

Genes annotated directly (4):
- pold4 (DNA polymerase delta 4, accessory subunit): contributes to, IBA
- primpol (primase and polymerase (DNA-directed)): enables, IEA; ISS; IBA
- polb (polymerase (DNA directed), beta): enables, IDA PMID:22018137; IEA; ISS; IBA
- pold3 (polymerase (DNA-directed), delta 3, accessory subunit): contributes to, IBA

Genes annotated directly: enables, IEA; IBA (4):
polh, pola1, pole, polg

Genes annotated directly: enables, IEA (13):
- ahcy (adenosylhomocysteinase)
- cuzd1.1 (CUB and zona pellucida like domains 1, tandem duplicate 1)
- dapk2b (death associated protein kinase 2b)
- dntt (deoxynucleotidyltransferase, terminal)
- hspa12b (heat shock protein family A (Hsp70) member 12B)
- im:7147916 (im:7147916)
- mtmr7a (myotubularin related protein 7a)
- polk (polymerase (DNA directed) kappa)
- polq (polymerase (DNA directed), theta)
- rev1 (REV1 DNA directed polymerase)
- rev3l (REV3 like, DNA directed polymerase zeta catalytic subunit)
- si:dkey-150i13.2 (si:dkey-150i13.2)
- zgc:174696 (zgc:174696)
